Organism: Homo sapiens
Source: Gene Ontology annotations
Aspect: molecular function
Evidence codes: IBA biological aspect of ancestor; IDA direct assay; IEA electronic annotation; ISS sequence or structural similarity; NAS non-traceable author statement

Genes annotated directly (2):
- CSF2RA (colony stimulating factor 2 receptor subunit alpha): enables, IBA
- GHR: enables, IDA PMID:1549776; IDA PMID:2825030; IDA PMID:8943276; IBA; 2 more

Complexes and other annotated entities (1):
- Growth hormone receptor-ligand complex: enables, NAS PMID:1549776

GO term: growth hormone receptor activity
Combining with a growth hormone and transmitting the signal from one side of the membrane to the other to initiate a change in cell activity.
Identifier: GO:0004903
Parent terms: is a cytokine receptor activity
